# GW458787A

Organism: Homo sapiens
Source: DSigDB
Evidence: kinase inhibitor profiling, GSK panel

Targets (2):
- EGFR (epidermal growth factor receptor): 5.87% of control activity at 1uM
- ERBB4 (erb-b2 receptor tyrosine kinase 4): 3.36% of control activity at 1uM
